Organism: Homo sapiens
Source: Harmonizome dataset GO Molecular Function Annotations
Set type: molecular function
Association: gene-molecular function associations from curated gene annotations
Measurement: association by literature curation

Genes (37):
FKBP1A PIN4 TTC9B FKBP14 RANBP2 FKBP10 FKBP5 PPIL4 PPIC NKTR PPID FKBP11 PPIAL4D FKBPL PPIL2 PTPA PPWD1 FKBP3 PPIE PPIH FKBP1B FKBP6 PPIF CWC27 PPIL3
FKBP2 PPIG PPIA FKBP4 PPIAL4A PIN1 FKBP7 PPIB FKBP9 PPIL6 PPIL1 FKBP8

Gene list: peptidyl-prolyl cis-trans isomerase activity
Catalysis of the reaction: peptidyl-proline (omega=180) = peptidyl-proline (omega=0). (Gene Ontology, GO_0003755)
Link: http://amigo.geneontology.org/amigo/term/GO:0003755
